Cell type: Neural stem cell, Blood
Species: Homo sapiens
Database: CellMarker 2.0
Cell Ontology: CL:0000047
Papers: A missense variant in NDUFA6 confers schizophrenia risk by affecting YY1 binding and NAGA expression. Molecular psychiatry 2021 (PMID 33931730)
Tissue: Blood
Condition: normal

Marker genes (3):
- NESTIN: experiment (PMID 33931730)
- PAX6 (paired box 6): experiment (PMID 33931730)
- SOX2 (SRY-box transcription factor 2): experiment (PMID 33931730)
